GO term: positive regulation of chromosome organization
Species: Macaca mulatta
Database: Gene Ontology annotations
Description: Any process that activates or increases the frequency, rate or extent of chromosome organization.
Identifier: GO:2001252
Synonyms: positive regulation of chromosome organisation
Parent terms: is a positive regulation of organelle organization; is a regulation of chromosome organization
Regulates: positively regulates chromosome organization
Child terms with annotated genes: positive regulation of telomere maintenance (34); positive regulation of sister chromatid cohesion (8); positive regulation of mitotic sister chromatid segregation (8); positive regulation of synaptonemal complex assembly (1); positive regulation of chromatin organization (2); positive regulation of chromosome condensation (5)
Aspect: biological process
Evidence codes: IEA electronic annotation

Genes annotated directly (2):
- LIG4 (DNA ligase 4): involved in, IEA
- SHCBP1L (SHC binding and spindle associated 1 like): involved in, IEA

Further genes annotated to more specific terms (58):
NUMA1, ANKRD66, PPP1R10, PML, DDX11, SMC2, ERCC1, TERF2, AURKB, BUB1, POT1, DHX36, TAL1, CCT7, RUVBL1, FEN1, NFRKB, MACROH2A1, SLF1, GNL3, REDIC1, KAT5, HNRNPA1, INO80, PARN,
SIRT6, YY1, MAPK1, NBN, ATRX, NCAPH, CCT2, TNKS2, TPR, SKA1, RAD50, SKA3, CDK1, TNKS, INO80C, SLF2, RAD21, SMC4, ATM, ACTL6A, SLX4, RTEL1, MRE11, FBXO4, TFPT,
NSMCE2, INO80D, PRAP1, MAPK3, NABP2, NCAPD2, MAD2L1BP, NCAPG
